NFE2L1 (NFE2 like bZIP transcription factor 1)
Homo sapiens, ChEA3 tissue library, liver

Content: genes co-expressed with the factor in samples of this tissue

Co-expressed genes (300):
CNOT12, DYNLL2, TBC1D16, DLST, OGDH, NMT1, CTIF, GGT7, ZC3H7B, GPC1, PCDHA6, MLLT1, TOB2, EXTL1, CPD, ATF6B, OR13E1P, MED15P8, BAG6, TAOK2, GAA, ZNF768, HTR2C, CDC42BPB, CD99L2,
APC2, RGP1, GNB1, MGAT4B, IGF2R, PCDHB17P, RXRB, SLC38A10, RP11-106M3.5, SCAF1, TOM1L2, FYCO1, ZNF512B, ILRUN, FASN, CYP4B1, PPL, MAOA, PNPLA2, LSM14B, PKD1, FGFRL1, ZNF862, G6PD, CACTIN,
SAMD4B, NFIC, ABTB2, CTDSP2, CENPB, GPR107, PRR25, ADAMTS7P1, MAP2K7, FAM168B, NPLOC4, ZFAND3, DHCR24, CA15P1, ABCD2, SLC47A2, TTC7A, USP19, RP11-810K23.10, TAF15, ROS1, AC103563.2, MEGF8, GSK3A, SPANXB1,
INTS1, FADS3, PCDHB8, C22orf46P, EZHIP, PLXNB2, TRIML1, TRIM26, PCDHB6, FXR2, AC103563.3, ZNF777, WIZ, SAP30L, NUMBL, SLC41A1, TNPO2, PRX, DHX38, MFN2, RP11-407P15.2, INO80E, ZNF282, TBC1D9B, KANK2,
ZBTB22, SETD1A, CTD-2228K2.1, ZNF740, SZRD1, CYB561A3, UPF1, IPO13, SH2B1, BTBD2, MTOR, RP11-71B7.1, PLBD2, MAP3K10, GGT5, SYMPK, SLC25A23, KIF1C, AGAP3, HNRNPUL2-BSCL2, ERGIC1, SMG7, ITGA7, ATXN1L, MAN2B1,
PHRF1, SLC16A8, DHX16, EDN2, NAA11, TPCN1, RETREG2, RP11-350J20.9, PPAN-P2RY11, CTSZ, NUDT16, PTPN23, GLIS2, CHERP, MT-ND5, BCRP9, GOLGA2P7, ANAPC2, STIM1, SBF1, DDX42, CYB5R3, MYO1C, TSC2, ACO2,
ZDHHC5, DGCR2, U2AF2, UNKL, INO80B, KIAA0930, RUSC2, RNF40, NDST4, SH3BP5L, TNIP1, ZNF865, HNRNPUL2, NCSTN, CRTC1, EIF4G1, ARHGEF11, PRRC2A, TNS3, MYH14, CBX4, SORT1, SETD7, APH1A, ATXN2L,
ARHGEF18, SPATC1, NAP1L2, CHMP4B, FITM2, AL589743.1, NUDCD3, CIC, PSMD3, CEP170B, PCDHGA3, AHDC1, LAMB2, HSD17B1P1, TMCO4, POM121, MICAL3, HDAC5, SYNPO, RUSF1, DLG5, ZNF592, NF1P8, PDE4DIP, MAFG,
SRF, RDH5, EPHX1, GANAB, ANO8, CLTCL1, CLUH, ABCA2, NACC1, SNX18P14, HNF1A, AHCYL1, MAN2B2, DNAJB2, XAB2, NOP9, BDH2P1, H6PD, ADCY6, RING1, SNX33, IGSF8, CARM1, CYP4F32P, MTCL1P1,
SPTAN1, OR7E39P, PLOD3, ZBTB47, PPP1R37, TNS2, TACR1, TP53INP2, C22orf23, TSSK5P, MAP3K6, AKT2, HECW1, BRINP3, ADCY8, RNF187, ATP1A2, CCDC71, LRP5, DVL1, ANKRD52, CHST1, SLC12A4, EVC, KCTD2,
FBRS, SREBF2, CLPTM1, PKD1P1, YWHAG, EVI5L, SDF4, BRPF3, VAV2, ZBTB7B, NISCH, RAB11FIP3, MYPOP, CASC3, B4GALNT1, FAM219A, GJD3, SMG5, ZC3H4, TCF20, NOTCH2, GOLGA2, RP11-58O3.1, PEX6, ARHGEF34P,
SACK1H, AMOTL2, CDK18, POLG, MAPKAPK2, PSKH1, ABCF1, APP, APBB2, HTT, PRPF19, AC130360.7, GBF1, FBXW4, BAZ2A, UBE2CP2, PLEC, RP11-443P15.2, PIP5K1C, USF2, TM9SF4, GNA11, CAPNS1, ERF, CAMKK2
